# 6-phosphofructo-2-kinase/fructose-2,6-biphosphatase complex

Organism: Homo sapiens
Source: Enrichr library Jensen COMPARTMENTS
Set type: proteins located in a subcellular compartment
Resource: http://compartments.jensenlab.org/

Genes (40):
ANKRD1, SCP2, ENO3, MYLK2, PFKM, ASL, HOXC10, LUM, LDHC, VCAN, MEIS2, SIRT3, CBFA2T3, KLF2, SESN3, HSA-MIR-26B-5P, SKP1, PFKFB3, SLC2A3, HK1, DLAT, HK2, ECM1, GPX3, PRR32,
FBP2, HIF1A, PFKFB2, SLC2A14, AOX1, PFKFB1, CREM, ANGPT1, LRRK2, PFKFB4, GLS, LCLAT1, FST, FADS2, CERKL
